Disease: Luminal B Breast Carcinoma
Species: Homo sapiens
Database: DisGeNET, all sources
UMLS: C3642346
Class: Neoplastic Process

Score 0.1 to 0.3 (3):
ERBB2, ESR1, PGR

Score below 0.1, mostly text-mined (100):
CCND1, EGFR, TP53, ZNF703, BRCA1, MKI67, QSOX1, BCL2, FGFR2, TOP2A, NAT2, PARP1, AKT1, AKT2, AR, AREG, ASPH, ATM, BARD1, BRCA2, CD40, CDK4, CDKN2A, CCR3, CYP19A1,
DNMT3B, EGF, ERCC1, EYA1, EZH2, FOXC1, GATA3, GLS, GSTP1, IDH2, IFI27, IGFBP2, IL17A, ISL1, LAMB3, MAOA, MCM6, MAP3K1, MGP, MLH1, MMP9, MPO, MYC, NFKB1, PEBP1,
PDHB, PIK3CA, PRL, PSMD9, ALDH18A1, RECQL, SAA1, CCL5, CXCL12, SIX1, TYMS, ARID1A, AOC3, IL18R1, ARHGEF7, VAPB, NHERF1, RASAL2, MELK, EBI3, ZNRD2, DCTN6, IKZF3, CIC, SIRT3,
CBX7, SMUG1, BRMS1, PELP1, TOX3, FLVCR1, ASCC1, TMED7, PRR13, TOR4A, CCL28, PDXP, RAB25, MIIP, NECTIN4, CBX2, AGR3, RICTOR, FFAR4, STAC2, TICAM2, TMED7-TICAM2, H3P23, H3P10, H3P40
